Mesenchymal stem cell, Bone
Mus musculus, CellMarker 2.0

Cell Ontology: CL:0000134
Papers: Different doses of bone morphogenetic protein 4 promote the expression of early germ cell-specific gene in bone marrow mesenchymal stem cells. In vitro cellular & developmental biology. Animal 2011 (PMID 21717271)
Tissue: Bone
Condition: normal

Marker genes (4):
- Thy1 (thymus cell antigen 1, theta): reported as CD90; experiment (PMID 21717271)
- Cd34 (CD34 antigen): experiment (PMID 21717271)
- Ptprc (protein tyrosine phosphatase receptor type C): experiment (PMID 21717271)
- Eng (endoglin): reported as CD105; experiment (PMID 21717271)
